CHILD syndrome
Mus musculus, Alliance of Genome Resources disease annotations

A syndrome characterized by congenital hemidysplasia, ichythyosiform erythrodema, and limb defects that has material basis in heterozygous mutation in the NSDHL gene on chromosome Xq28.

Identifier: DOID:0111822
Synonyms: CHILD nevus; congenital hemidysplasia with ichthyosiform erythroderma and limb defects; congenital hemidysplasia with ichthyosiform nevus and limbs defects; unilateral ichthyosiform erythroderma, with ipsilateral malformations, especially absence deformity of limbs
Parent terms: is a autosomal recessive congenital ichthyosis; is a X-linked dominant disease; is a syndrome; is a Congenital Limb Deformities; is a Multiple Abnormalities
Evidence codes: IEA electronic annotation

Associated genes (1):
- Nsdhl (NAD(P) dependent steroid dehydrogenase-like): implicated via orthology, IEA based on NSDHL (Hsa)
